Organism: Caenorhabditis elegans
Source: WormBase phenotype annotations

Genes whose perturbation gives this phenotype (7):
- act-5 (Actin): (RNAi) WBPaper00046981
- ant-1.1 (ADP/ATP translocase): (RNAi) WBPaper00046981
- F45H10.2 (Cytochrome b-c1 complex subunit 8): (RNAi) WBPaper00046981
- fitm-2 (Acyl-coenzyme A diphosphatase FITM2): (allele) WBPaper00048723
- glo-3 (Gut granule LOss): (allele) WBPaper00032168
- mdt-28 (Coiled-coil domain-containing protein mdt-28): (RNAi) WBPaper00046981
- tkt-1 (transketolase): (RNAi) WBPaper00046981

Phenotype: fat associated bodies reduced
Animals exhibit a decrease in the number of fat containing organelles compared to control. In C. elegans this number can be assayed by decreases in the number of Nile Red or BODIPY 493/503 staining bodies.
Identifier: WBPhenotype:0001804
Parent terms: is a fat associated bodies variant
